tRNA wobble base cytosine methylation
Dictyostelium discoideum, Gene Ontology annotations

The process in which the base of cytosine at position 34 in the anticodon of a tRNA is post-transcriptionally methylated at the C5 position.

Identifier: GO:0002127
Synonyms: wobble position m5C biosynthesis
Parent terms: is a tRNA wobble cytosine modification; is a tRNA C5-cytosine methylation
Aspect: biological process
Evidence codes: IBA biological aspect of ancestor

Genes annotated directly (1):
- DDB_G0295715 (NOL1/NOP2/Sun family protein): involved in, IBA
